GO term: mitochondrial nucleoid
Species: Homo sapiens
Database: Gene Ontology annotations
Description: The region of a mitochondrion to which the DNA is confined.
Identifier: GO:0042645
Parent terms: is a nucleoid; is a intracellular membraneless organelle; part of mitochondrial matrix
Child terms with annotated genes: mitochondrial chromosome (2)
Aspect: cellular component
Evidence codes: IBA biological aspect of ancestor; IDA direct assay; IEA electronic annotation; ISS sequence or structural similarity

Genes annotated directly (45):
- DNAJA3 (DnaJ heat shock protein family (Hsp40) member A3): located in, IDA PMID:16531398
- FASTKD5 (FASTK mitochondrial RNA regulator 5): located in, IDA PMID:25683715; IEA
- HADHA (hydroxyacyl-CoA dehydrogenase trifunctional multienzyme complex subunit alpha): located in, IDA PMID:18063578
- TUFM (Tu translation elongation factor, mitochondrial): located in, IDA PMID:18063578
- TFB1M (transcription factor B1, mitochondrial): located in, IDA PMID:18063578
- PIF1 (PIF1 5'-to-3' DNA helicase): located in, IDA PMID:23275553
- LRPPRC (leucine rich pentatricopeptide repeat containing): located in, IDA PMID:18063578
- TWNK (twinkle mtDNA helicase): located in, IDA PMID:18063578; IDA PMID:18971204; IDA PMID:23275553; IEA
- HSD17B10 (hydroxysteroid 17-beta dehydrogenase 10): located in, IDA PMID:24703694; IEA
- POLQ (DNA polymerase theta): is active in, IDA PMID:29509408
- MTNAP1 (mitochondrial nucleoid associated protein 1): located in, IDA PMID:37676315; IEA
- CPS1 (carbamoyl-phosphate synthase 1): located in, IDA PMID:18063578
- GRSF1 (G-rich RNA sequence binding factor 1): located in, IDA PMID:25683715
- CLPX (caseinolytic mitochondrial matrix peptidase chaperone subunit X): located in, IDA PMID:18063578; IEA
- DBT (dihydrolipoamide branched chain transacylase E2): located in, IDA PMID:18063578
- TFB2M (transcription factor B2, mitochondrial): located in, IDA PMID:18063578
- TRMT10C (tRNA methyltransferase 10C, mitochondrial RNase P subunit): located in, IDA PMID:24703694; IEA
- POLG (DNA polymerase gamma, catalytic subunit): located in, IDA PMID:18063578; IDA PMID:23275553; IEA
- SLC25A5 (solute carrier family 25 member 5): located in, IDA PMID:18063578
- POLDIP2 (DNA polymerase delta interacting protein 2): is active in, IBA | located in, IDA PMID:18063578
- TEFM (transcription elongation factor, mitochondrial): is active in, IBA | located in, IDA PMID:21278163; IEA
- DDX28 (DEAD-box helicase 28): located in, IDA PMID:18063578; IDA PMID:25683715; IEA
- LONP1 (lon peptidase 1, mitochondrial): located in, IDA PMID:18063578
- VDAC2 (voltage dependent anion channel 2): located in, IDA PMID:18063578
- SHMT2 (serine hydroxymethyltransferase 2): located in, IDA PMID:18063578; IEA
- TERT (telomerase reverse transcriptase): located in, IDA PMID:21937513
- TFAM (transcription factor A, mitochondrial): is active in, IBA | located in, IDA PMID:18063578; IDA PMID:23275553; IDA PMID:24703694; IEA
- ACADVL (acyl-CoA dehydrogenase very long chain): located in, IDA PMID:18063578
- UQCC2 (ubiquinol-cytochrome c reductase complex assembly factor 2): located in, IDA PMID:19643811; IEA
- VDAC1 (voltage dependent anion channel 1): located in, IDA PMID:18063578
- ELAC2 (elaC ribonuclease Z 2): located in, IDA PMID:24703694; IEA
- TOP1MT (DNA topoisomerase I mitochondrial): is active in, IBA | located in, IDA PMID:18063578
- MTERF1 (mitochondrial transcription termination factor 1): located in, IDA PMID:18063578
- MTERF2 (mitochondrial transcription termination factor 2): located in, ISS; IEA
- LRRC59 (leucine rich repeat containing 59): located in, IDA PMID:18063578
- POLG2 (DNA polymerase gamma 2, accessory subunit): located in, IDA PMID:18063578; IDA PMID:26123486; IEA
- HADHB (hydroxyacyl-CoA dehydrogenase trifunctional multienzyme complex subunit beta): located in, IDA PMID:18063578
- FASTKD2 (FASTK mitochondrial RNA regulator 2): located in, IDA PMID:25683715; IEA
- ATP5F1B (ATP synthase F1 subunit beta): located in, IDA PMID:18063578
- SSBP1 (single stranded DNA binding protein 1): is active in, IBA | located in, IDA PMID:18063578; IDA PMID:23275553; IDA PMID:31550240; IEA
- POLRMT (RNA polymerase mitochondrial): located in, IDA PMID:18063578
- HSPA9 (heat shock protein family A (Hsp70) member 9): located in, IDA PMID:18063578
- DNA2 (DNA replication helicase/nuclease 2): located in, IDA PMID:19487465
- DHX30 (DExH-box helicase 30): located in, IDA PMID:18063578; IDA PMID:25683715; IEA
- SUPV3L1 (Suv3 like RNA helicase): located in, IDA PMID:18063578; IEA

Genes annotated directly: located in, IEA (4):
ATAD3A MPG PRORP SOD2
